regulation of monoatomic ion transmembrane transport
Macaca mulatta, Gene Ontology annotations

Any process that modulates the frequency, rate or extent of the directed movement of ions from one side of a membrane to the other.

Identifier: GO:0034765
Synonyms: regulation of ion membrane transport; regulation of transmembrane ion transport
Parent terms: is a regulation of transmembrane transport; is a regulation of monoatomic ion transport
Regulates: regulates monoatomic ion transmembrane transport
Child terms with annotated genes: negative regulation of monoatomic ion transmembrane transport (22); positive regulation of monoatomic ion transmembrane transport (51); regulation of monoatomic anion transmembrane transport (2); regulation of monoatomic cation transmembrane transport (127)
Aspect: biological process
Evidence codes: IBA biological aspect of ancestor; IEA electronic annotation

Genes annotated directly (4):
- SCN10A (sodium voltage-gated channel alpha subunit 10): involved in, IEA
- CALHM1 (calcium homeostasis modulator 1): involved in, IEA
- WWP2 (WW domain containing E3 ubiquitin protein ligase 2): involved in, IBA
- KCNJ1 (potassium inwardly rectifying channel subfamily J member 1): involved in, IEA

Further genes annotated to more specific terms (129):
HEPH, FXYD5, CD19, WNK1, KCNS2, APLNR, CACNG1, CACNA1D, KCNN4, A0A5F8APL3, GRM6, TRPC1, SPG7, KISS1R, UBASH3B, CEMIP, CASQ2, CXCL11, FKBP1A, AKAP6, RANGRF, F2, DPP6, MMP9, OSR1,
FXYD4, ATP1B3, P2RX7, F6ZX97, GPER1, SCN9A, CASQ1, THY1, KCNIP3, NPSR1, CALM1, OXSR1, EPO, ATP1B2, KCNS1, KCNIP2, AFG3L2, KCNQ1, UCP2, JPH1, CALM3, TCAF1, FHL1, F2RL3, JPH3,
LOC114669762, SLC30A1, DMXL2, HAMP, PTPN3, NEDD4L, WNK4, BPIFA1, CAPN3, KCNG4, GSTM4, TCAF2, NPPA, FXYD6, TRAPPC1, PCSK9, NEK4, KCNIP1, SNCA, MS4A1, KCNH2, P2RX4, CXCL10, ANO6, ANK2,
PRNP, PML, ATP1B1, RYR2, SRI, CACNB1, FXYD3, WNK3, CACNA2D1, KCNK16, SESTD1, F2R, CAV3, YWHAE, CX3CL1, GNB2, FXYD1, CALM2, CBARP, CACNG6, COMMD1, DRD1, AMIGO1, NEDD4, KCNE5,
MCUB, PDPK1, KCNAB2, SLC31A2, JPH4, DLG1, WNK2, FLNA, STK39, KCNE3, KCNG3, SCN5A, ISCU, LACRT, CALML3, JPH2, DIAPH1, A0A5F7ZEM1, PTK2B, FKBP1B, KCNIP4, MRPS6, TRPC3, DPP10, PSEN2,
PLCG1, CLIC2, FYN, FXYD7
